Organism: Gallus gallus
Source: Gene Ontology annotations
Aspect: biological process
Evidence codes: ISS sequence or structural similarity

Genes annotated directly (1):
- MAD2L2 (mitotic arrest deficient 2 like 2): involved in, ISS

GO term: DNA damage response, signal transduction resulting in transcription
A cascade of processes initiated in response to the detection of DNA damage, and resulting in the induction of transcription.
Identifier: GO:0042772
Parent terms: is a signal transduction in response to DNA damage
